mitochondrial inner membrane
Schizosaccharomyces pombe, Gene Ontology annotations

The inner, i.e. lumen-facing, lipid bilayer of the mitochondrial envelope. It is highly folded to form cristae.

Identifier: GO:0005743
Synonyms: inner mitochondrial membrane; inner mitochondrion membrane; mitochondrion inner membrane
Parent terms: is a organelle inner membrane; is a mitochondrial membrane
Child terms with annotated genes: mitochondrial crista (1); extrinsic component of mitochondrial inner membrane (13); mitochondrial crista junction (5); inner mitochondrial membrane protein complex (30); matrix side of mitochondrial inner membrane (36)
Aspect: cellular component
Evidence codes: EXP inferred from experiment; IBA biological aspect of ancestor; IC inferred by curator; IDA direct assay; IEA electronic annotation; IGI genetic interaction; ISM sequence model; ISO sequence orthology; ISS sequence or structural similarity; NAS non-traceable author statement; TAS traceable author statement

Genes annotated directly (49):
- aim18 (chalcone related protein): is active in, TAS PMID:36739946
- anc1 (ATP:ADP antiporter Anc1): is active in, IGI with UniProtKB:P04710 PMID:8675018; IBA | located in, IEA
- arh1 (mitochondrial): is active in, ISO | located in, ISS; IEA
- atm1 (ABC family Fe transporter Atm1): is active in, IBA | located in, EXP PMID:16306692; IEA
- cbp3 (ubiquinol cytochrome-c reductase assembly protein Cbp3): is active in, ISS
- cld1 (cardiolipin-specific phospholipase Cld1): is active in, IBA | located in, ISS
- cob1 (cytochrome b, Cob1 (predicted)): is active in, IC | located in, NAS PMID:37939086; ISS; IEA
- coq10 (ubiquinone-binding protein Coq10): located in, EXP PMID:16823372; IEA
- coq3 (hexaprenyldihydroxybenzoate methyltransferase Coq3): located in, EXP PMID:24911838; IEA
- coq4 (ubiquinone biosynthesis protein Coq4): located in, EXP PMID:24911838; IEA
- coq5 (C-methytransferase): located in, EXP PMID:24911838; IEA
- coq6 (monooxygenase Coq6): located in, EXP PMID:24911838; IEA
- coq7 (ubiquinone biosynthesis protein Coq7): is active in, IBA | located in, EXP PMID:16823372; EXP PMID:18808426; EXP PMID:24911838; IEA
- cox1101 (rsm22-cox11 tandem protein cox1101): is active in, IDA PMID:16835444; IBA | located in, ISS; IEA
- cox13 (cytochrome c oxidase subunit VIa): is active in, IC | located in, IEA; ISS
- cox18 (protein Cox18): is active in, IGI with SGD:S000003294 PMID:16911509; IBA | located in, IEA
- cox2 (cytochrome oxidase subunit 2): is active in, IDA PMID:23892058 | located in, ISS; IEA
- cox4 (cytochrome c oxidase subunit IV): is active in, IC; IBA | located in, ISS; IEA
- cox5 (cytochrome c oxidase subunit V): is active in, IBA | located in, EXP PMID:16823372; IEA
- cox6 (cytochrome c oxidase subunit VI): is active in, IC | located in, IEA; ISS
- crd1 (cardiolipin synthase/ hydrolase fusion protein Crd1;mitochondrial hydrolase, N-terminal portion of Crd1 fusion protein): is active in, IC | located in, IEA
- cyt1 (cytochrome c1 Cyt1): located in, NAS PMID:37939086; IEA
- etp1 (monooxygenase-ferredoxin fusion protein): is active in, IDA PMID:11248251; IBA | located in, EXP PMID:11841224; IEA
- flx1 (FAD transporter): is active in, ISM | located in, IEA
- fmn1 (riboflavin kinase Fmn1): is active in, ISS
- mpc1 (protein mpc1): is active in, IBA | located in, IEA; ISS
- mpc2 (pyruvate transmembrane transporter Mpc2): located in, IEA; ISS
- mrf1 (peptide chain release factor): is active in, IDA PMID:23892058
- msp1 (dynamin family GTPase Msp1): is active in, IDA PMID:19567474 | located in, IEA
- mtm1 (Mn(2+) ion transporter): is active in, NAS | located in, IEA
- phb1 (prohibitin Phb1): is active in, ISO | located in, ISS; IEA
- phb2 (prohibitin Phb2): is active in, ISO | located in, ISS; IEA
- ppt1 (para-hydroxybenzoate--polyprenyltransferase Ppt1): is active in, IDA PMID:11092853; IBA | located in, IEA
- pth3 (peptide release factor): is active in, IDA PMID:23892058
- pth4 (translation release factor): is active in, IDA PMID:23892058
- qcr10 (ubiquinol-cytochrome-c reductase complex subunit Qcr10): is active in, IBA | located in, EXP PMID:16823372; NAS PMID:37939086; IEA
- qcr2 (ubiquinol-cytochrome-c reductase complex core protein Qcr2): is active in, IC | located in, NAS PMID:37939086; ISS; IEA
- qcr6 (ubiquinol-cytochrome-c reductase complex subunit 8): is active in, IC | located in, NAS PMID:37939086; ISS; IEA
- qcr7 (ubiquinol-cytochrome-c reductase complex subunit 6): is active in, IC | located in, NAS PMID:37939086; ISS; IEA
- qcr8 (ubiquinol--cytochrome-c reductase subunit Qcr8): is active in, IC | located in, NAS PMID:37939086; ISS; IEA
- qcr9 (ubiquinol--cytochrome-c reductase subunit 9): is active in, IC | located in, NAS PMID:37939086; IEA
- rbd1 (rhomboid protease): is active in, ISO; IBA
- rcf2 (cytochrome c oxidase subunit Rcf2): is active in, IC; IBA
- rim2 (mitochondrial pyrimidine nucleotide transporter): is active in, ISS | located in, ISS; IEA
- rip1 (ubiquinol--cytochrome-c reductase catalytic subunit Rip1): is active in, IC | located in, NAS PMID:37939086; ISS; IEA
- sco1 (copper chaperone Sco1): located in, IEA; ISS
- shy1 (cytochrome c oxidase assembly protein Shy1): is active in, EXP PMID:39289458 | located in, IEA
- SPOM_SPAC1834.10C (uncharacterized protein): is active in, ISO PMID:24576557
- SPOM_SPBC1347.09 (hexaprenyldihydroxybenzoate methyltransferase): is active in, ISS

Genes annotated directly: located in, ISS; IEA (10):
tam41, cyc3, tim44, mtg1, cox24, ina17, cyt2, mrx11, sdh1, tim22

Genes annotated directly: located in, IEA (48):
- atp1 (F1F0 ATP synthase subunit alpha)
- atp14 (F1-ATPase subunit H)
- atp16 (F1-ATPase delta subunit atp16)
- atp17 (F0-ATPase subunit F)
- atp19 (F0-ATPase subunit K)
- atp2 (F1F0 ATP synthase subunit beta)
- atp23 (peptidase Atp23)
- atp25 (ATP synthase complex assembly protein atp25)
- atp5 (F0-ATPase delta subunit atp5)
- atp6 (ATP synthase F0 subunit 6)
- cmc1 (cytochrome c oxidase assembly protein Cmc1)
- cmc2 (cytochrome c oxidase biogenesis protein cmc2)
- coa2 (cytochrome C oxidase assembly factor Coa2)
- gep4 (cardiolipin synthase PGP phosphatase domain-containing Gep4)
- guf1 (GTPase GUF1)
- hem15 (ferrochelatase Hem15)
- icp55 (peptidase Icp55)
- mba1 (respiratory complex assembly protein)
- mdm28 (putative potassium ion transporter Mdm28)
- met7 (folylpolyglutamate synthase Met7)
- mia40 (disulfide relay system thiol oxidase subunit Mia40)
- mic10 (MICOS complex subunit mic10)
- mic19 (protein Mic19)
- mic60 (MICOS complex subunit Mic60)
- mmp1 (endopeptidase catalytic subunit)
- mmp2 (endopeptidase catalytic subunit)
- mss51 (splicing suppressor Mss51)
- mug100 (protein mug100)
- oms1 (methyltransferase)
- pam17 (TIM23 translocase complex-associated motor subunit Pam17)
- sdh2 (succinate dehydrogenase iron-sulfur subunit protein)
- sdh3 (succinate dehydrogenase cytochrome B subunit)
- SPOM_SPAC3G6.05 (Mpv17/PMP22 family protein 1)
- SPOM_SPBC12D12.05C (calcium-binding subfamily carrier protein)
- tim10 (Tim9-Tim10 complex subunit Tim10)
- tim11 (F0-ATPase subunit E)
- tim13 (TIM22 inner membrane protein import complex subunit Tim13)
- tim14 (TIM23 translocase complex subunit Tim14)
- tim16 (TIM23 translocase complex subunit Tim16)
- tim17 (TIM23 translocase complex subunit Tim17)
- tim21 (TIM23 translocase complex subunit Tim21)
- tim23 (TIM23 translocase complex subunit Tim23)
- tim50 (TIM23 translocase complex subunit Tim50)
- tim54 (TIM22 inner membrane protein import complex subunit Tim54)
- tim8 (TIM22 inner membrane protein import complex subunit Tim8)
- tim9 (Tim9-Tim10 complex subunit Tim9)
- ups1 (phosphatidic acid transfer protein Ups1)
- ups2 (phosphatidic acid transfer protein Ups2)

Genes annotated directly: is active in, IBA | located in, IEA (23):
atp7 SPOM_SPBC1703.13C pnu1 atp10 atp15 atp4 atp3 mdm31 cir2 oac1 SPOM_SPBC1604.04 leu5 pet801 pet802 rbd3 coa1 she9 oxa102 coa3 oxa101 odc1 yme2 ura3

Genes annotated directly: is active in, IBA (6):
yme1, mcp60, SPOM_SPAC23H3.12C, coq9, nat2, fsf1

Genes annotated directly: is active in, ISS | located in, IEA (14):
- cbp4 (protein Cbp4)
- cox16 (cytochrome c oxidase assembly protein Cox16)
- ggc1 (guanine nucleotide transporter)
- mce1 (citrate transporter)
- mdl1 (peptide-transporting ATPase)
- mme1 (ATP-Mg/Pi carrier protein)
- mrx21 (coenzyme A/ diphosphate transporter)
- ort1 (carboxylic acid transporter)
- psd1 (phosphatidylserine decarboxylase Psd1)
- psd2 (phosphatidylserine decarboxylase Psd2)
- SPOM_SPAC4G8.08 (mitochondrial iron ion transporter)
- SPOM_SPCC417.16 (NADH:ubiquinone reductase complex subunit)
- yea6 (NAD+ transporter)
- ymc1 (transporter Ymc1)

Genes annotated directly: is active in, IBA | located in, ISS; IEA (5):
oma1, cqd2, cox1102, bcs1, mrs2

Genes annotated directly: is active in, ISO (17):
aif1, cbp7, coa5, cox14, gem1, kgd4, min8, mmt1, mss1, nde1, rcf1, SPOM_SPAC2C4.09, SPOM_SPAC3H1.08C, SPOM_SPAP14E8.05C, SPOM_SPBC16G5.07C, SPOM_SPBC27B12.07, sym1

Genes annotated directly: is active in, IC | located in, ISS; IEA (7):
cox8, cox3, cox12, cox7, cox9, tim18, cox1

Genes annotated directly: is active in, ISO | located in, IEA (5):
yhm2 sls1 hem25 mrs3 cox20

Complexes and other annotated entities (1):
- Mitochondrial respiratory chain complex III: located in, NAS PMID:37939086

Further genes annotated to more specific terms (22):
- atp18 (F0-ATPase subunit J)
- atp20 (F0-ATPase subunit G)
- atp8 (ATP synthase F0 subunit 8)
- atp9 (ATP synthase F0 subunit 9)
- coq8 (protein kinase COQ8)
- cox10 (protoheme IX farnesyltransferase)
- cyc2 (cytochrome c-heme-linkage protein Cyc2)
- dlp1 (decaprenyl diphosphate synthase subunit 2 Dlp1)
- dps1 (decaprenyl diphosphate synthase subunit Dps1)
- hem14 (protoporphyrinogen oxidase)
- ina22 (protein Ina22)
- mge1 (GrpE domain-containing chaperone mge1)
- mgr2 (protein Mgr2)
- mgr3 (TPR repeat-containing protein)
- mib1 (DNAJC11 family protein)
- mic26 (protein Mic26)
- mmc1 (protein Mmc1)
- osm1 (fumerate reductase)
- pet117 (Pet117 cytochrome c oxidase assemby protein)
- ppr4 (translation regulator Ppr4)
- ssc1 (chaperone Ssc1)
- yta12 (m-AAA protease Yta12)
